commitment of neuronal cell to specific neuron type in forebrain
Homo sapiens, Gene Ontology annotations

The commitment of neuronal precursor cells to become specialized types of neurons in the forebrain.

Identifier: GO:0021902
Parent terms: is a forebrain neuron fate commitment
Aspect: biological process
Evidence codes: IBA biological aspect of ancestor

Genes annotated directly (1):
- TBR1 (T-box brain transcription factor 1): involved in, IBA
